microRNA set: negative regulation of hypoxia-induced intrinsic apoptotic signaling pathway (GO:1903298)
Species: Rattus norvegicus
Database: miEAA, GO Annotations indirect mature

microRNAs (3):
rno-miR-215, rno-miR-292-5p, rno-miR-27a-3p
